Organism: Saccharomyces cerevisiae S288C
Source: Saccharomyces Genome Database phenotype annotations

Genes whose perturbation gives this phenotype (1):
- SAC3 (Sac3p): null, classical genetics, permissive temperature (30°C), nuclear export defective PMID:19328066

Phenotype: RNA localization: decreased
Localization of specific RNAs within the cell.
